Pimephales promelas: curated Gene Ontology annotations
Source: UniProt-GOA
Evidence codes: IDA direct assay; ISS sequence or structural similarity

androgen binding (molecular function, GO:0005497)
- Q9I8F5 (Androgen receptor): enables, IDA PMID:17705648

follicle-stimulating hormone receptor binding (molecular function, GO:0031762)
- Q306L6 (Glycoprotein hormone subunit beta domain-containing protein): enables, ISS

lutropin-choriogonadotropic hormone receptor binding (molecular function, GO:0031775)
- Q306L6: enables, ISS

protein heterodimerization activity (molecular function, GO:0046982)
- Q306L6: enables, ISS
- Q2XT40 (Glycoprotein hormones alpha chain): enables, ISS

protein serine kinase activity (molecular function, GO:0106310)
- dstyk (Dual serine/threonine and tyrosine protein kinase): enables, ISS

protein tyrosine kinase activity (molecular function, GO:0004713)
- dstyk: enables, ISS

embryonic organ development (biological process, GO:0048568)
- dstyk: involved in, ISS

positive regulation of androgen secretion (biological process, GO:2000836)
- Q306L6: involved in, ISS

positive regulation of estradiol secretion (biological process, GO:2000866)
- Q306L6: involved in, ISS

positive regulation of gene expression (biological process, GO:0010628)
- Q306L6: involved in, ISS

anchoring junction (cellular component, GO:0070161)
- dstyk: located in, ISS

apical plasma membrane (cellular component, GO:0016324)
- dstyk: located in, ISS

basolateral plasma membrane (cellular component, GO:0016323)
- dstyk: located in, ISS

cytoplasm (cellular component, GO:0005737)
- dstyk: located in, ISS

plasma membrane (cellular component, GO:0005886)
- dstyk: located in, ISS
